Experiment (factor, cell type, genome): PAX5 GM12892 HG19
Species: Homo sapiens
Database: ChEA3, ENCODE ChIP-seq library
Content: genes bound by the factor in one ENCODE ChIP-seq experiment

Putative targets (404):
KIF18A, CALM1, R3HCC1, RSBN1, TIMM8B, ERCC6L2-AS1, FAM131A, RAB1A, PTPDC1, PDE8A, RNF168, GRHL1, UBE2F-SCLY, CCDC57, MDP1, ETV3, IDI1, ZNF337, ATF7IP, TDRD7, FBF1, SELENOW, CHAMP1, SLC19A1, MARCHF7,
CD19, PWP1, ZNF546, DCAF17, AKAP10, NAMPT, KLF6, SCAMP1, ELAPOR2, UQCRC1, ULK3, RMDN3, JUND, ASB3, SNU13, AMN1, SIRT6, EEA1, IQCH, DACT3, APRT, CDC73, USP24, HEATR5A, KCTD6,
MDN1, SUPT6H, TPD52L2, KMT2E, SMARCC1, ZFYVE28, CCNG2, SPATA4, ZUP1, ZNF251, HOOK2, STOML1, DYNC2H1, PALB2, RNF215, ZNF23, ESYT2, PI4KA, DCP1A, DEXI, PXK, GLG1, HMGA1, DOCK8, RIC8B,
HUS1, ALDH3A2, OGFR, RAF1, HDAC10, PPM1D, AGBL5, TPST2, TRAPPC2, PRMT9, MAST3, ULK4, DTWD1, GNB2, CEP112, EIF2D, ZNF3, ARPC3, VMAC, MKRN2, FAF2, PEBP1, IPO4, TTC4, CUL9,
LIPT1, DNMBP, PDCD5, DPP9, BOLA3, KMT2E-AS1, DIP2B, UBE2F, RHOT2, SLC25A40, MIR4453HG, RAB8B, RECQL4, TSPOAP1, TMEM205, SURF4, WASHC2EP, CDC25B, NOP56, NPY, WASHC2C, AMDHD2, MTIF2, EIF5B, HSPE1-MOB4,
PPM1K, PTPN1, ZC3H18, KIAA0513, WDR27, DHODH, SETDB2, NDUFS3, RAD23A, AGO1, BRPF3, SLC25A25, PPP1R16B, TMEM185B, BLVRA, AGPS, EHD1, PPAN-P2RY11, STAT1, SLC7A5P2, CPSF4, ABCA3, PPAN, CLEC16A, NIFK,
YIPF1, NIPA2, VPS37C, GLRX3, INAFM1, ARHGEF1, EEF2, MRPS31, GLIPR1L2, CPEB3, NAA16, SLC30A7, BUD23, POR, SAR1A, PER1, MAP3K8, LYPLAL1, EXOSC9, NOM1, FAN1, JUNB, WARS1, ANGPTL6, ROM1,
UBL7, LCK, UGDH, SLBP, TATDN1, PPM1M, MARCHF5, ZNRF1, METRNL, FBXO10, BIRC3, IFT38, NDUFB9, SMARCC2, FHIP1B, TIFA, PLEKHO1, UFSP2, IGHMBP2, GOLGA1, SERAC1, UNC93B1, KCTD18, PACRGL, STAG1,
ADPRH, HPS3, REPIN1, POFUT3, CELF1, EPHA3, USP45, CPAP, UBE2I, GEMIN5, MGAT4B, ZNF747, PRMT3, ARHGEF18, TRMT61B, FAU, POLG, RRAGA, NKTR, MIR1538, CDCA5, TSFM, GATC, UBR5, TAF8,
NDUFV2, SEC22B, SRR, TRAPPC2B, GLYR1, UBALD2, CFAP53, PYCR3, CLUH, CARS2, DOCK4, LSP1, CHD9, CCDC25, NUF2, RRM2B, HSPE1, TRAPPC3, OSBPL2, RALGDS, ZNF425, SMPD1, AAGAB, NT5E, RABEP1,
LASP1, NDUFB10, XPO6, INKA2, RPL35, AKAP17A, UBALD1, SCAF8, RRP1, NUDT3, RRP8, NDUFA12, POLR2A, SUPT7L, ATP6V0D1, ESCO2, INTS5, TPST1, TUBB4A, USPL1, RPGR, SUDS3, KLHDC2, TRIAP1, VPS28,
PSMB6, NCAPG, FMNL3, MRPS14, DRG2, SUSD3, BRD3OS, XRN1, CCDC13, P2RY8, DEPDC5, EMC9, MIR636, CLDN1, MATCAP2, XRRA1, RPL39L, UBE2S, DDX47, PIGZ, TFB1M, GTF3C6, RNF11, STARD10, LRRFIP2,
COMMD3, MNX1, CISD3, TOMM5, MTERF4, PDK1, FAM151B, ZNF692, CCDC9, SGPP1, MCM2, PHLDA1, INPP5A, ATRN, INVS, TENT4A, EXOSC4, FAM168B, LCORL, OAZ1, DMTF1, MRPS2, SYNJ2, CD79A, CHMP2A,
CITED2, MCCC2, RAB40C, GLYCTK, ATP5F1D, PLEKHF2, LATS2, TLK2, ANKRD31, DCTN5, CEP350, PEX3, GNA13, SRSF3, OTUD7B, ZNF169, LMCD1, MTMR10, CEBPG, ANKS1A, KIAA1586, VPS13A, ACAD9, PHOSPHO1, RAB31,
FOXN2, SLC35E2B, MIR4734, FSCN1, MRPL21, EIF4EBP3, UCP2, NEAT1, SLC16A11, DNAJC16, ZNF180, GAB2, RALBP1, CUEDC1, NFAT5, METTL15, COMMD3-BMI1, KBTBD4, CEP135, SLC25A36, LAMP1, CIB1, TMPO, OPN3, IL15,
SLC35E3, CLEC2D, FANCL, MRPS23, ABLIM3, CIRBP, PABPC4, TMEM39A, RHOF, ABHD17A, FBXO4, KAT6A, HS1BP3, ZFYVE9, TOMM6, ADAT2, LRRC61, SEC61A1, RPL18A, PTCD1, CEP95, CAMLG, CDKN2AIP, BIRC2, EIF2B1,
ZNF398, MLX, PRDM1, SEC13
